Gene list: cpg
Species: Homo sapiens
Database: Harmonizome dataset GeneRIF Biological Term Annotations
Set type: biological term
Association: gene-biological term associations from literature-supported statements describing functions of genes
Measurement: association by literature curation

Genes (364):
A2M AARS1 ABCG2 ABO ACVRL1 ADAM33 AICDA AIRE AKT1 ALDH1A2 ALPI AMACR APC APP AR ARF6 ASS1 ATP10A B4GALNT2 BAX BAZ2A BCL2L1 BCL6B BDNF BIRC2
BMAL1 BNIP3 BRAF BRCA1 BRCA2 BTG4 C9orf72 CA9 CACNA2D3 CADM1 CASP3 CASP6 CASP8 CASP8AP2 CAT CAV1 CBS CCL2 CCND1 CCR3 CD27 CD38 CD44 CD86 CDH1
CDH13 CDKN1A CDKN1B CDKN1C CDKN2A CDKN2B CDX2 CENPB CFAP69 CHD7 CHD8 CHEK2 CHFR CHUK CIDEA CILK1 CLGN CLOCK CMTM7 CNR1 COL1A2 CRABP2 CREB1 CTCF CTCFL
CXCL16 CXXC1 CYP19A1 CYP1A1 CYP1A2 CYP1B1 DAPK1 DAZ1 DDX53 DEFB103A DEFB4A DEUP1 DIRAS3 DLC1 DLEC1 DMPK DNAJC24 DNMT1 DNMT3A DNMT3B DNMT3L DPP4 E2F1 EFS EGLN1
EGLN2 EGLN3 EGR1 EN1 ERCC1 EREG ESR1 ESR2 ETS1 EXT1 FAS FBXO9 FCRL3 FEN1 FHIT FMR1 FOXE1 FOXP2 FOXP3 FRA1H FST FUT4 GABRA1 GADD45A GATA2
GATA4 GATA5 GGH GJB2 GNAS GNRH1 GP6 GREB1 GSTM1 GSTM2 GSTP1 GSTT1 GUCY2C H19 HACE1 HBA2 HIF1A HINFP HLA-DRB1 HLA-DRB5 HLCS HLTF HMBS HMGB1 HNF1B
HOXA6 HOXA9 HOXB4 HPRT1 HRAS HSD17B12 HSPB1 HTATIP2 IDH1 IDS IER3 IFNA1 IFNG IGF2 IGF2R IGFBP7 IL11 IL15 IL17A IL17F IL1B IL20 IL23A IL6 INS
ITGA1 ITGA2 JUNB KCNQ1OT1 KDM2A KEAP1 KIF21A KIR3DL2 KLF4 KLF6 KLK10 KLK3 KMT2A KRAS L1CAM L1TD1 LAMA2 LMNA LRP1B LY75 MAGEA1 MAGEA3 MAPT MAST2 MBD1
MBD2 MBD4 MECP2 MGMT MIF MIR137 MIR141 MIR148A MIR200B MIR200C MIR210 MIR31 MIR34A MIR34B MIR34C MIR373 MIR375 MIR9-1 MIR9-3 MLH1 MMP13 MSH2 MSLN MT3 MTHFR
MTRR MTSS1 MUC2 MUC4 MUC5AC MYC NAA10 NCR2 NID1 NID2 NKX2-1 NLRP7 NOLC1 NOS2 NR1H4 NR3C1 NR4A3 NT5E ONECUT2 OPCML PAH PARP1 PCDH10 PCDH17 PDHA2
PDYN PELO PER2 PGR PHOX2B PIK3CG PITX2 PLAGL1 PLK2 PODXL POU2F1 POU3F1 PPARG PPP1R13B PPP2CA PRDM2 PROM1 PRSS21 PRTFDC1 PTEN PTGIS PTGS2 PTPRN PTPRR PYCARD
RAPGEF1 RARB RASSF1 RB1 REST RHBDD3 RNF180 RP2 RUNX3 SBSN SCGB3A1 SEMA3B SEPTIN9 SERPINE1 SFN SHC1 SHMT1 SLC23A2 SLC52A3 SLC5A5 SLC6A3 SLC6A4 SLIT2 SMARCA2 SMN2
SMYD3 SNAI1 SNCA SNCG SOCS1 SOCS3 SOX10 SOX7 SP1 SPARC SSTR4 STK11 STK3 STK4 TAC1 TACR1 TAP1 TBX2 TBX3 TDG TERT TES TET1 TFPI2 TGFBR2
TGIF1 THBD THRB TICAM1 TIMP3 TLR2 TLR4 TLR9 TMCO5A TNFRSF1A TNFRSF8 TOB1 TOX2 TP53 TP53BP2 TRDMT1 TRIM33 TSPYL5 UCHL1 UGT1A1 UHRF1 UPK1B VAV1 VEGFA WIF1
WRN WT1 WWOX WWTR1 XAF1 XAGE1B XRCC1 XRCC5 YY1 ZAP70 ZBTB17 ZEB1 ZFP36 ZIC4
